Organism: Homo sapiens
Source: Enrichr library Rummagene signatures
Set type: gene sets mined from supplementary tables of open-access papers
Resource: https://rummagene.com/

Labelled up (366):
ABHD4, ACACB, ACADVL, ACP6, ACSBG1, ACYP1, ACYP2, ADGRA3, AGT, AIF1L, AK2, ALDH2, ALDOC, ALKBH7, AMOT, ANKRD10, ANXA5, APOE, ARAP1, ARHGEF40, ARHGEF6, ATG3, ATRAID, B4GALNT4, B4GALT7,
BCAS1, BCL7C, BLVRA, C1QA, C1QB, C3, CA2, CALCOCO2, CAT, CBR1, CD63, CD74, CDK4, CERS2, CFL2, CHDH, CHST5, CHST6, CIAO2B, CIB1, CLDND1, CMTM5, CNN3, COMT, COPRS,
COX6A1, COX7A2, COX7A2P2, CRYAB, CRYL1, CSRP1, CST3, CTSZ, CYB5A, CYB5R3, DAAM2, DAZAP2, DBI, DCHS1, DENND5A, DHRS7, DMPK, DNM2, DPM3, DYNLT1, EEF1D, EFS, EIF2D, EIF3F, ELOVL1,
ENDOG, ENTPD1, EPHX2, ERMN, ETFB, EVI2A, FAM107B, FAU, FIS1, FLNB, FMNL3, FRZB, FTH1, FTL, GAB2, GAB4, GAREM2, GJB1, GNA12, GNAI2, GNPTG, GOLGA7, GPR75, GPX1, GRAMD2B,
GSTK1, GSTO1, GTF2B, GUCD1, H2AX, HADH, HADHB, HBP1, HDDC2, HEPACAM, HIPK2, HMGN1, HMGN2, HNRNPA1, HNRNPA1L2, HNRNPA1L3, HNRNPF, HSDL2, IDH1, ILK, INPPL1, IRAK1, ITGB1, ITPRID2, KANK2,
KHNYN, KIF13B, KIF1C, KIF5A, KIF5B, KLK6, LAMTOR4, LAMTOR5, LDHD, LEPROT, LLGL1, LPAR1, LSM7, LTBP3, LZTS2, MAGT1, MARCKSL1, MBP, MICALL1, MID1IP1, MMD2, MOBP, MOG, MRPL36, MRPL41,
MRPL53, MRPS11, MRPS7, MSI2, MSRB1, MT3, MXI1, MYO9B, NACC2, NDOR1, NDRG2, NDUFA2, NDUFB9, NECAP2, NEK6, NELFE, NFE2L2, NGDN, NKX6-2, NME4, NPC2, NPRL2, NR2F1, NT5DC2, NUDT16,
ODC1, OLIG1, OPALIN, OST4, OTUD7B, PACS2, PACSIN3, PAIP2B, PALD1, PAQR6, PBLD, PBXIP1, PCBP4, PDZD11, PEA15, PFDN2, PFDN5, PGAM1, PGAM4, PHF19, PHLDB1, PIH1D1, PIR, PLAAT3, PLCD3,
PLEKHB1, PLEKHG3, PLEKHM2, PLXNB1, PLXNB3, POLR2G, POLR2I, POLR2L, POP5, PPFIA1, PPIE, PPP1R14A, PRDX1, PREX1, PRKAG1, PRR13, PRXL2A, PSMB4, PSME1, PTMA, PTPMT1, QDPR, RACK1, RBCK1, RBX1,
RELA, RGCC, RHOA, RHOC, RHOG, RIDA, RNASET2, RNF114, RNF13, RNF130, RNF181, RPA2, RPL10A, RPL12, RPL13A, RPL18, RPL19, RPL21, RPL23, RPL23A, RPL24, RPL26, RPL26L1, RPL27, RPL27A,
RPL30, RPL31, RPL32, RPL34, RPL35A, RPL37, RPL37A, RPL37AP8, RPL38, RPL39, RPL7A, RPL9, RPLP0, RPLP0P6, RPLP1, RPS11, RPS12, RPS13, RPS14, RPS15, RPS16, RPS17, RPS18, RPS19, RPS20,
RPS21, RPS23, RPS24, RPS25, RPS27, RPS27A, RPS28, RPS29, RPS3, RPS3A, RPS4X, RPS5, RPS6, RPS6KA1, RPS7, RPS8, RPS9, RSRP1, RWDD1, S100A1, S100A13, S100A6, S100B, SARNP, SAT1,
SCRIB, SDHAF2, SELENOP, SELENOW, SELPLG, SF3B6, SFRP1, SFT2D1, SGSM2, SIRT2, SLC12A4, SLC25A18, SLC44A1, SLC4A2, SMDT1, SMIM29, SNAPIN, SNRNP25, SNX22, SOX2, SPACDR, SPARC, SPP1, SSR4, ST3GAL4,
STOM, SUCLG2, SUMF2, SYTL5, SZRD1, TCEAL7, TCF3, TEP1, TJAP1, TLN1, TMBIM1, TMEM14A, TMEM258, TNK2, TNS2, TP53INP2, TPPP3, TRAF4, TRUB2, TST, TTYH1, UBE2L6, UQCRH, UQCRHL, USE1,
VAMP3, VASH1, VEGFB, VSIR, WBP1, WIPF1, WSB1, YIF1A, ZBTB47, ZCCHC24, ZEB2, ZFP36L1, ZFYVE21, ZNF219, ZNF32, ZNHIT1

Gene set: PMC8588809-NIHMS1746756-supplement-Supplemental tables.xlsx-Table 3 - Up Down Regulated-Gene
Study: PMC8588809
